Organism: Homo sapiens
Source: GTRD 20.06 (part 3 of 3)
Method: at least one ChIP-seq meta-cluster of the factor in the promoter, -1000 to +100 bp from the transcription start site

Bound genes, continued:
THAP5 ENSG00000255921 NIPBL DDIT4 MISFA TRMT13 MIR3202-2 ZC3H10 STING1 ENSG00000241228 AP001269.4 KBTBD2 RANBP9 FYCO1 CLOCK CATIP-AS1 ZNF250 ELOC SEC1P ADPRM DGAT1 ELOA3D CSAD UGDH-AS1 AC026202.3
CSK ZNF343 NOL8 SASS6 FIZ1 SRSF7 HAPSTR1 CIAO1 ENSG00000105793 RCSD1 MIR4638 IL23A TNFRSF1A SRP19 PLEKHA4 EIF2D PUS1 ABCD2 ASB8 MMUT FKBP1A TMEM91 LAS1L ZNF785 EIF5B
ENSG00000271853 MYEOV CFAP61 AC136475.5 LOH12CR2 HSD3B7 DBF4B ENSG00000223910 ZNF596 LLPH MPLKIP NIF3L1 UGCG ENSG00000228293 CHROMR HEXIM1 COL9A2 ETF1 AC009133.2 HERC4 FOXO1 RSL1D1 PSMA6 GLS KCNN3
TICAM1 SNHG1 SPPL2A PTTG1IP C2CD3 CFAP20DC RRAGC TAP2 SLC18A2-AS1 IRF2BP2 CLIC1 ENSG00000272476 XPC METTL2A RTTN WDR89 GDF9 SYF2 DEAF1 SNX5 FAM193A RHOH CCDC88B ENSG00000262235 FASTKD4
ENSG00000259242 SIRPG ATP13A1 STARD3NL DEGS1 RNU5A-1 SOX11 CYBA TRIM34 MMADHC SNORD3J NECAB3 LOC124901449 REEP2 SCIMP RFX5-AS1 EIF2B3 MVB12A TVP23A AC008659.1 EDC4 GGPS1 AC064807.3 TNFSF14 MYBBP1A
FAM114A2 DCDC1 ZSWIM5 RMND1 ENSG00000262810 LINC03016 NFX1 FBXO9 LCMT2 AC013726.1 RGS20 RHBDF2 ENSG00000281741 RDH13 SGMS1 DHODH TENT5A ENSG00000269961 OTUD4 SNAPC5 LINC01132 GSTO2 ST7-OT4 ABHD6 CXCR3
GCC2 CYB561 GRHL3 CYTIP NCBP2AS2 TMEM208 THOC2 TRMT1 CYREN TXNRD1 TAF12 IZUMO4 RNU4-9P TRG-AS1 BMS1P4 EME2 MARCHF8 KAZALD1 JUNB ENSG00000228134 LRR1 KIAA0753 MBTPS2 MYO7B TRIM46
LINC02328 GOSR2 PHF21B UBAC1 PSMG1 RAB3D RAI1 SLAIN1 P3H4 CKMT2-AS1 ZNF665 ARHGAP11B-DT SLC25A45 ENSG00000223768 MT-TE LOC124904701 LRRC8A TMOD1 AP001189.5 ENSG00000224311 KDM3A HTT ACAP2 ENSG00000256591 COPS2
U47924.2 ENSG00000227775 DIXDC1 RNF115 RMP24 CHMP7 USP3-AS1 CALCOCO2 TSTD2 SNHG4 GGA1 TINF2 CD37 CHD2 ENSG00000272525 GOLM2 DNASE1 MED7 UBE2W ENSG00000255045 CBFA2T3 VTA1 KIR3DX1 PPP2R5E PLA1A
CNBP ENSG00000265257 PXN RNVU1-31 TPRKB CRLF2 AL121845.4 RNVU1-27 LSM4 MIR150 SETD9 ENSG00000231471 PIH1D1 AL132712.1 ZNF670-ZNF695 NFE2L1-DT PPP1R15B CCDC15 SLC4A1AP LOC105371062 IL21R HERPUD2-AS1 TMEM69 CD96 C3orf86P
TSHZ1 PRAME UST SNHG7 MIR4999 ENSG00000196295 TRAF3IP2 TRIB3 ATP2B2 AC006483.2 POC1A DGKE CSRNP2 AL450263.1 TNFSF15 NUCB2 RAD52 SCARNA2 DYM ENSG00000235386 ENSG00000250222 BORCS8 RBKS G6PD ENSG00000270753
TPST2 STAT3 GRB2 CAPZA1 IGBP1 NFIB CASP6 ENSG00000281760 SPART-AS1 RPP38 TMEM179B ENSG00000260479 UEVLD TTC39C ZNF512 EPHB4 ADAMTS7P4 POLR2H ENSG00000251187 PARP1 SLC38A2-AS1 EPOR ZMIZ1-AS1 ERCC6L2-AS1 POLR1HASP
EOLA1-DT RNA5SP283 RAVER1 RPL23AP79 DSE INTS8 AL731577.2 RTCB NUP58 ACAD10 LOC100421093 NOLC1 LINC01259 ELF4 ZNF8-DT BRCA2 RINT1 ENSG00000280365 ZNF579 ACBD3 ENSG00000281873 H6PD LINC00926 TCF12 ECE1
TMEM41A PSMD9 CSF2RBP1 XKR6 ENSG00000279229 INTS5 H2BC17 SLC39A12-AS1 MIR3945 FNDC3B PSMB8-AS1 NECAP2 TIGD1 SNRNP35 ABCE1 CCNG2 ENSG00000228639 RUFY3 AC010327.5 R3HDM2 RNVU1-15 ENSG00000251435 BHLHE40 H2BC26 HIGD2B
TPP2 ADAM17 PRR3 ENSG00000252839 CCDC39-AS1 PPFIBP2 PRDM2 GDPD1 LOC124904478 SP140L DYRK4 ANKS1B BATF ARHGAP27P1-BPTFP1-KPNA2P3 GPAM SCAANT1 BANK1 CTSH NAPSB DELE1 ENSG00000253879 ZNF451 ST6GAL1 SLC34A1 PTP4A2
GORASP1 ZRANB2-DT TVP23B AGPAT4 DUSP11 SELL LINC00528 METTL25B COQ6 MIR589 SAMD4A AVL9 SCLY SAR1B FANCD2OS DNM1 SKIC8 ENSG00000267334 LILRA1 IRF7 EP400 DENND3-AS1 MAPK6-DT S1PR4 LINC01569
IRF5 TUBGCP3 LRRK2 ZNF524 TZMP1 PAXBP1 RUSF1 PPP2R5A ENSG00000232874 ENSG00000273432 AC012615.1 PSMD6 PDE8A SLC15A3 RANBP1 HPF1 ENSG00000279748 SMG6 ZNF850-DT PSMC6 BAG6 PRKDC TLCD1 ITM2C TMEM123
TUBGCP6 PLK3 PPP1R15A ENSG00000255581 ZRANB3 ENSG00000230385 UBE2R2 TMEM30A-DT POMP APBB2 UNC13D PSMD11 NDUFS2 ZNF518A OSBPL10 LOC105370777 LRP10 ATP6V1G2-DDX39B SPHK2 CASP3 EXOSC3 ARRB2 AC007950.2 ARF3 RNFT1
SNORD118 RALGAPA1 TIMMDC1 RNA5SP298 RNU6-1014P ARL13B NDUFS1 DDX60 ENSG00000233529 PDE4A CLNK VPS4B SRFBP1 CCDC28B ALG5 FIS1 CD4 ARID5A ENSG00000279591 CEP68 C6orf52 RNF222 DPF1 PGAP3 SRSF2
LOC124900406 CLTC MIR4536-1 EPHA2 ATXN7 TUT1 LOC124900431 DDX59 MTAP MS4A6A ENSG00000236807 DENND2D HIVEP3 LOC100288637 RBM25 KLHL22 TEF GYS1 EXOSC6 HNRNPU LAMC1 MRPL10 FNBP1L AP000786.1 AC079801.1
ARAP2 ENSG00000279491 AC068389.2 ENSG00000231544 SACM1L ZNF212 DENND2B YY1AP1 KCNAB2 CDC42BPB ENSG00000213160 AC015813.1 TRIM21 THAP12 CCL24 RGS9 COXFA4L2 P3H2 MIR4270 ULK3 CIAO2A PPP4R1 ERC2 ENSG00000215478 ENSG00000215878
BABAM2 ITPR2 PTBP3 TRNT1 NKAPL PM20D2 TRABD ZNF394 YIF1B ABHD2 ARHGEF2 RBM38 RGS5 RIOK1 HELLS ZMYM1 ENSG00000214533 NDUFV3 TAP1 DIS3 MGLL ARMCX4 ARHGAP27 TEX22 DUSP5
FAH ENSG00000237298 CDK13 KRTCAP2 TBCK ADGRE5 RNU6-784P ENSG00000275942 TK2 M1AP CITED2 ALDOA ENSG00000228095 MT-TR GOSR1 ENSG00000249881 RASGRP4 STAP1 TATDN1P1 TACR2 ANKRD28 B4GAT1-DT C1QTNF6 KHDC4 CDC42SE2
ADIPOR2 ERI2 KAT5 C5orf52 ENSG00000235415 POLA2 TMEM216 HMGA1 ANPEP ZNF335 C9orf72 LRRC74B DSTYK CFP NPY ENSG00000273184 AC026202.2 LINC00996 GRAMD2B CHST11 MORF4L2 MAML3 EMB OTUD5 HENMT1
SSTR5-AS1 ITGAX AC007881.2 BCDIN3D-AS1 GRAMD1C TRAF2 DIPK2A ENSG00000169093 LOC388282 BNIP3 GPX1 FCSK ZNF280D DLAT CDC37L1-DT AL139099.1 SMIM14-DT SLC39A6 SNX18 ZMIZ1 UBA2 DDX21 ARRB1 CYBRD1 NUDT2
ZCCHC24 KCNJ2 ENSG00000258924 SLC35F5 OTUD7B BLZF1 OLA1 DEDD TRAJ43 TMPO-AS1 MYG1 RN7SL363P SAP18 ESF1 TIMM8B AL161729.2 PPIAP76 STIL NKAPD1 ATP8B1-AS1 AURKAIP1 FBXL5 PROSER2-AS1 TET3 MPO
KIF17 ENSG00000182621 MIR23A SNHG5 DENR CSF1 ENSG00000233695 VCF1 MIR4435-2HG ATAD2B AP1AR ATRN BAZ1B SNORD43 MMRN1 TUBA3FP LYRM4 FAM187A ATG5 LDC1P FYN LOC105376350 ASCC2 TXNL4A POLB
GPN1 TGS1 JDP2 AKAP7 LRRC40 TRAJ49 MTRF1 IGF1 VIM DAB1 PPT1 HAT1 ZNF341 ZNF584 ENSG00000225506 LOC124904522 AC073263.2 ZNF780A KIAA1217 APOM ZNF800 DYNLRB2 PIGS FCAMR NDUFAF3
PLSCR1 RPL21 ERVE-5 NDUFB3 TTF1 AC093512.1 MPHOSPH10 RNU6-643P USP32 HSD17B1-AS1 DDX19A ATP6V0CP3 RSAD2 TOMM6 RSU1 ATP6V0D1 ENSG00000214900 PARP2 ORC5 ZBTB24 ENSG00000253981 QNG1 AC083843.2 CDCA7 LYL1
SMARCC1 ZNF354B NBPF1 HEY1 PACSIN2 GUCD1 HDAC4 BCAT1 MCM7 CPEB3 ZNF564 MPPE1 LOC124900372 SFT2D1 MOV10 SF3B6 NMI PFDN2 EIF4A1 AUTS2 CDC50A ENSG00000227508 LYPLA2 RHEBL1 ENSG00000242337
ENSG00000232504 ORMDL3 MOB1A CFAP276 LINC02724 LRRC59 RASGRP2 LOC105373496 RHOF TUBB4B AL121985.1 SMG1 B4GAT1 ASB2 ALKBH6 MXD3 DSCC1 LINC01770 ENSG00000253695 CHST2 SLC35B3 GNL3L BUD13-DT NT5C NUDT1
AL596094.1 AMPD3 AF131215.7 ENSG00000271949 P3H2-AS1 HEATR5A-DT SNRPA1 CRTC3 H2AC17 ARL11 AC135782.2 SUSD1 IFI6 AC093865.1 DGKG C6orf89 FSD1L EXOC5 UGDH ASF1B ENSG00000282718 AL357314.1 SAP30L HIC1 ENSG00000267764
GRIFIN LRRFIP2 CCND1 LRRC37A5P ERCC5 RBM15 LINC01960 RRS1-DT LINC01353 SLC18A1 ENSG00000246263 EMILIN2 BRD10 RDUR ZSCAN30 GNA15-DT LOC101928008 SRD5A1 PRPSAP1 ZNF670 NMRK1 ENSG00000253924 LDLRAD4 ENSG00000279257 ENSG00000263293
TMEM138 MIR4710 MAP3K8 MYO9B MT-ND5 RNF43 CEP128 ZC3H12A PMFBP1 EIF4ENIF1 TAF15 IRAG2 GALE MYL11 TLN1 AL008718.2 ENSG00000261242 ENSG00000235361 SLC71A1 ANGEL2 ARFIP1 MYO1B RNA5SP152 B4GALT4 NTPCR
ENSG00000260170 TRAPPC8 ZNF3 SMAD3 CACNA1D PDK2 MED26 GNAI3 HSD11B1L CPAP AC010198.1 ENSG00000235945 LLPH-DT AL020997.2 MAPK7 GFM2 RACK1 CYP46A1 SMAD7 DNAAF19 TTLL6 ENSG00000116957 SLC25A44 ARL6IP1 PARP9
RB1 BCOR AC018926.2 ATF6-DT PMPCA XRN2 TMEM248 FNDC11 CSF3R RNU6-230P TMEM140 SIK2 AC005785.1 TMEM68 THOC1 FBXO3 RNVU1-28 AFG1L RNF145 EFHC1 MIR550B1 AC020910.5 GPR171 DCAF12 EFCAB13
TNPO2 PAXBP1-AS1 AL160291.1 ABCD4 ENSG00000237092 ENSG00000267385 CHD1 SENP7 PLCL2 TOGARAM1 CAB39 LPGAT1-AS1 WWOX GPN3 IL27 BAK1 DR1 RNU5E-4P DOK3 HEY2 ZNF490 STX11 DBNDD2 SH3BGRL3 IER5
NOSIP C1orf122 CFAP53 TASL RPL11 CYP2E1 FAM76B IGLV7-46 AC012368.1 CDK9 TIPE1 SELENOOLP ACHE TMEM277P MT-ND6 MAGOH-DT TRIM35 TRAJ27 DNAJB14 NUP42 FOXN2 MTND6P3 ENSG00000228512 CAMK2D CFAP20
MPIG6B ENSG00000235734 LILRP2 AC005740.4 DALRD3 FAM43A IL4I1 XXYLT1 KIAA2013 OTULIN NFE2L1 ENSG00000250727 HNRNPA2B1 SNHG20 KCTD5 TNIP1 NCOA7 LINC02901 TRIM11 STK24 DARS2 MTCYBP35 CCT6A MRPS18A SNORD114-22
AQP6 SNORA21 KLKP1 NPRL2 ACY3 CCL3L3 ABHD3 ZNF217 RPL15 SLC16A6 ARHGEF7 LINS1 SLC51A FANCI MRTO4 ENSG00000259943 HELQ EFCAB5 RPS13 CD86 STX7 CCND3 DHRS4-AS1 SIRT1 ENSG00000272269
ALOX5AP MINCR AC005224.1 LIMK1 LOC124901990 SLC30A7 UGGT1 ZNF529-AS1 NUDT7 TRIM44 TEX30 RN7SKP160 CDC37L1 UCKL1 PAPOLG SLC60A2-DT SMARCA5 TUFT1 RGCC ENSG00000260806 RN7SKP9 FLVCR1-DT VWA8 TTC14-DT ZNF263
ASB1 PIKFYVE ARL6IP5 PKN1 DBP ENSG00000249189 SLC12A8 ENSG00000278324 LINC02174 TRMT10C CDK1 RNA5SP146 KLHL20 TMEM222 APPL2 LBHD1 MTX3 ITGA4 KANSL3 MIR3928 ENSG00000259522 GOLGA8B C6orf120 CWF19L1 ENSG00000274114
TMX4 ENSG00000276991 AC025766.1 DAB2IP MCTP1 ENSG00000233099 RNU2-63P ENSG00000255568 KRT10-AS1 Telomerase-vert TLR10 MDM4 AGK GTF2B ARV1 ADRB1 GFER MIR548H2 SMARCD2 BIRC2 STAT6 COPS7B ENSG00000279140 ALKBH2 C16orf95
CCL5 RAD51D ESYT1 FBXO22 LINC00158 VAV3-AS1 INCENP DPYSL2 VOPP1 CCDC14 NBEAL2 WAS ZNF384 MICOS13 ILF3 GLCCI1 FRS3 SENP1 TICAM2 ACP1 MGME1 PIM1 TRADD SPRED1 ICAM1
DOCK10 ENSG00000267001 RNU1-52P VPS35L TMEM170A ZPBP2 USP33 ZER1 BUD13 ZNF557 SLC4A5 TRAPPC4 NUP107 SLC38A10 RTP4 UHRF2 MIS18BP1 SLX9 TAB3 NUP54 SDHAF3 KIF23-AS1 NIFK ZNF773 SP100
H2BC11 PPP1R12C SERINC5 ENSG00000258376 MIRLET7IHG HSPBP1 STX12 RN7SKP107 DISC1 UTP6 RNU6ATAC33P AC019254.1 HELB ARHGEF16 CRCP USP6NL ZNF622 ST3GAL4 UQCRQ ZNF155 AC022916.1 PUM2 GCLC RNU6-1262P BRF2
EPC1-AS1 ADGRD1 GSTM2 SNHG32 MIR146B AC015912.3 ANAPC1 TIMM21 TTC21B LOC124904671 ACSBG2 BIRC6 MTMR9LP CPSF7 LIMD1 BCL9L POLR1C FCHSD2 BZW1-AS1 HILPDA-AS1 TBL1XR1 ZNF252P-AS1 CLN5 TAT-AS1 RPL17P41
ENSG00000260103 ADAM10 MRPL17 WRAP73 MYL4 AP1S3 RASSF4 PRDX1 TRGV7 LINC01426 MPDU1-AS1 ETFRF1 AC012150.1 ENSG00000257221 AC012313.9 AL359711.2 ADGRL1-AS1 MCM8 HMGXB3 NSUN5 AC093484.2 CYBC1 POLE ENSG00000280178 SLC38A2
DMTF1-AS1 AC022784.3 THBS3-AS1 PPP6R1 USP38 LOC105370792 FAM107B SNORA37 AMZ2P1 AC016745.2 TRAPPC12 ENSG00000225885 RNF149 PRDM8 TMEM14C IPO8 GPSM3 TMEM126B HDHD2 PJVK HFE CALHM6 MADD THAP9 NRL
HNRNPD FCER2 MGAT5B FBLN7 STX18 CAMTA2 CBLN3 TMEM79 SNIP1 ANKRD42-DT CHI3L2 LANCL2 BROX AC024267.6 KAZALD1-DT LINC02090 TNFSF4 LOC105369167 RBFA HCG27 IER2 IFITM2 AC099552.3 LINC02352 RIN1
ALYREF METTL9 APH1A BHLHE40-AS1 AC109347.2 ENSG00000267519 IL12RB1 DNMT3A AP001178.1 FBXO31 MELTF-AS1 AKT2 ENSG00000256594 ZC2HC1A FADD MRPL30 RBM43 REX1BD AC233992.3 COPS8-DT ENSG00000249572 ZFP91 FBXO38 EVPLL HSPH1
SMIM20 SMG1P3 ENSG00000224616 TOR3A SEZ6L SNORA48 C3orf38 ATXN1L AL137071.1 ENSG00000124593 TTC4 LTB4R MICAL1 TIGD7 MOB3A SNAP23 MAP2K4P1 ARPC5L LINC02541 ZDHHC21 PMCH ENSG00000233825 ATPSCKMT SLC16A3 RPL41
AFF3 UFL1 ODC1 SH3KBP1 TMEM161B CD1D CKS2 MRPL52 MCF2L IL40 PLEK AC090607.5 STAG3 STYXL1 MIR5188 COMMD3 SLC22A23 GCH1 CILK1 AC122688.2 GPBP1L1 EVI2B CACTIN ENSG00000265118 CDK20
CLLU1-AS1 ENSG00000221990 TLE3 GMPS ENSG00000245261 FHOD1 MACC1 ARHGAP4 ENSG00000233937 AC004803.1 RN7SL521P EIF2AK4 DYRK1B CLCC1 PRKCE MRPL40 HEXB PICALM ENSG00000203804 TTPAL TNFRSF4 AC080078.1 CIITA ENSG00000227486 MICALL1
PAFAH2 TOB1 ENSG00000261886 DDIT4-AS1 LIN54 TTC39DP EXOSC8 APAF1 TBCB ZNF230-DT COG2 BCDIN3D ENSG00000227925 GAR1-DT ACYP2 MT-TL1 ENSG00000100101 RNU5F-7P ANKUB1 ENSG00000282988 LINC02851 COPB2 AC091132.2 ENSG00000257818 HLTF
RN7SL172P ODAD3 HMG20A BCRP2 MIRLET7F1 LINC03040 ENSG00000248537 HMHB1 ENSG00000277324 TAF1 TAGLN2 APOL4 BMS1 ENSG00000260519 ICE2 KRT10 MAPKAPK3 PRPF40A ATP1A1-AS1 TMCO6 ZNF221 SH3TC1 MAP3K9 PIGT PIK3R2
IVL BCR MIR3150BHG ENSG00000240875 SIGLEC15 AZI2 GNL1 DRAP1 ENSG00000267002 UBE2E1 ENSG00000260861 FKBP5 NKAPP1 MEF2C-AS1 WBP2 BLVRA DDX5 TMEM230 PNO1 SLC35H1 AC012409.1 CIROZ ENSG00000258790 RAC1 AC009686.1
DCLRE1A GDAP1 AP2A2 TOMM22 ENSG00000233975 ZNF225 ENSG00000233730 NR3C1 TRMO ENSG00000280607 APOBEC3B GBA1 HELZ2 KPTN PCM1 HINT1 LRRC32 ACSL5 ORC3 SLC25A14 MIDEAS-AS1 PHF12 MSGN1 INKA2 CDKL3
SMARCA2 NRXN3 CAPG NEDD4 LDLRAP1 RBM7 PFN1 AL359397.1 KDSR ANXA2R-AS1 AL355306.2 AC026355.3 WWP2 ENSG00000226314 Z99774.1 POFUT3 ARMC7 BRIX1 PPIL2 IDO1 HDDC3 ZCCHC9 CARHSP1 IFIT3 KLK10
AC005779.2 FIBP EGR2 TNFAIP8 H4C3 WDHD1 WDR82 AC026803.2 FABP5 ENSG00000254791 FBXO10 ITPK1 CPEB2-DT ENSG00000238132 ZNF432 ACKR3 CROCCP3 OAS1 ENSG00000261092 ZNF808 ENSG00000253535 CYTH1 NAGLU KCTD18 SDHAF2
PURB ENSG00000230482 CHCT1 QRICH1 PINX1 KAT6A NDUFC1 CAPN12 LINC02321 REEP6 MIR4487 PTPN11 WDTC1 PUS7L SCAMP4 ENSG00000272277 ENSG00000229097 SDC3 CEBPG ENSG00000139323 NGRN ADRM1 AL442067.1 ARHGEF9 FOXK2
ENSG00000231703 TCP11 TSSC4 PGBD4 ZBED5 LINC01215 FXYD2 UBQLN4 TTLL12 PSEN1 DPM3 ZNF140 FBXW4 AC068205.2 AGFG2 LINC01275 RPL27 CSNK1G1 ARSG DET1 COL20A1 DDX39B-AS1 AC093010.2 KCMF1 BTBD1
AKAP17A DDR2 BNIP3P39 RPL30P12 BTF3 MAP3K10 ELOA CASP9 XIAP RNF32 ZSCAN25 CENPT HLA-DRB5 MAP3K7 DOK2 SCRT2 EMC7 HSPE1-MOB4 LOC101927687 MSC BCL2L1 ENSG00000260219 LACTB2-AS1 SNORD26 SHLD2
RPL34 METTL6 FLOT1 VAMP5 KIAA1958 PPP3CB-AS1 CNOT10 ENSG00000250264 DAXX ENSG00000237352 HINT3 PHOSPHO1 FANCD2 ISY1 LINC01562 RABEPK ODAD4 ENSG00000269054 AC126696.1 AC008280.3 ENSG00000263045 RFESD NEUROG2-AS1 ENSG00000261832 CENPM
AARS1 ING4 LRBA PDCD1 AC118553.1 ACAP3 CASC11 VDR HDDC2 ENSG00000248587 ENSG00000280277 PDCD1LG2 SLC33A2 STXBP5-AS1 CSNK1G2 CXXC5 ZNF646 LILRB1 CARD8-AS1 STRN3 OGFOD3 RASGRP3 MCUB ATXN2 TSC22D1
DDX55 POLG-DT ENSG00000176882 USP9X PSMG3 MIR17HG NELFE EEF2K AL592071.1 IL15 NTNG1 DUSP16 ENSG00000259003 ARMC8 SLC7A6OS MVP ENSG00000279631 LOC124904890 MIR223HG LAMA3 CFAP157 MIR3927 PDLIM2 OAS2 TAF10
ATXN2L ZBTB11 HSPA8 ATP5MC3 MRPL35 ENSG00000255760 POLG FAM133B RHOXF1-AS1 YARS1 ABL1 LARGE1-AS1 CCDC88C RPL24 OSBPL5 LINC02846 MARCHF7 ARHGAP5 AL022313.2 ADA2 RC3H2 CCL3-AS1 ENSG00000196826 UBL7 CNST
NIP7 ITGAL C16orf54 FAM3D-AS1 LOC105369728 CPNE5 COQ10A YIPF1 SHOC1 THAP7-AS1 LINC02980 SERPINB1 ICAM3 AGO3 MIDEAS GIRGL ARHGAP1 CFAP298 ENSG00000268858 DPY19L3-DT ELOF1 UNC93B1 ANP32E ZBTB20 PLAT
SLC25A32 PLD4 KSR1 AP1M1 PSMD7 ST8SIA4 AC009522.1 HBB CCNL1 FTL GZMA AGPAT3 CD83 TRAJ44 ITGB7 CABLES2 ASXL1 TRPT1 RNA5SP493 PRKD2 ENSG00000224220 FAM110A C11orf21 GADD45B INTS14
SOX15 MIR548AC DAG1 ABHD13 BKGD SFI1 STK11IP LINC03070 ANKRD42 AL031123.2 POLRMT ERC1 CARD11 AC090559.2 FBXL12 CLDN16 TSLIG1 RPS25P7 TRUB2 TNFAIP3 C17orf75 MBD3L1 ZBTB14 ARID3B FANCA
CNOT12 FCGRT CFAP410 TBC1D10B AC118555.1 D2HGDH MCAT CTDSP2 PHF24 LOC105371773 GCNT2P1 HILPDA TYK2 ZNF580 EPCIP EXOSC9 ZC3H4 ERICH6 PHRF1 LOC389602 FBXW8 AC087190.2 BYSL TNPO3 SEPTIN9-DT
MRPS21 LINC01852 SEC62 LDLR PSMC3IP ENSG00000174840 PEX11B ERAL1 TXNDC11 BAG4 ENSG00000259799 ENSG00000254027 ZNF318 AL157888.1 ZNF276 VRTN CAPZB REEP5 ENSG00000236930 TOR4A ENSG00000275674 LINC01523 ENC1 MAP2K3 KLHL12
RPL3 RNVU1-4 MASTL ENSG00000227072 TPK1 CR559946.1 FUT8 FST BRAP TIMP1 ENSG00000235988 TOP2B CALM1 SCN8A TPT1 NDUFA6 UTP14A ASAH2B EHBP1L1 LINC00334 TSR2 LPXN ENSG00000271888 PPCDC ARHGAP24
LMBR1 CCDC50 PSMG3-AS1 MSANTD2-AS1 TCTN1 MIRLET7A1HG SBNO2 AP001180.2 PTCRA ZNF768 VLDLR-AS1 PLIN3 AC092068.1 CDC42EP4 LINC01280 SAMSN1-AS1 ZBTB1 ENSG00000271538 ENSG00000262560 SPRY1 VPS33B ENSG00000230155 ZNF513 ENSG00000277830 ADAM19
ENSG00000250330 NALT1 NINJ2 ENSG00000272273 NSA2 ZNF511-PRAP1 CFAP69P1 ZNF195 CYS1 SAILR ZNF391 ENSG00000214534 PPP4R3B-DT HERPUD2 DLST TM9SF3 IREB2 HSCB RNASE4 ZC3H12D MAK B4GALT1 PPP1R16B LINC01485 HSP90B1
LRFN4 MIF4GD SKIL RRAGB KRIT1 SNRPD3 ENSG00000260274 SLC25A46 GZF1 FMNL3 LINC02273 SNX10 WFDC3 CARS1 POP4 KCNK10 CRPPA-AS1 RBM47 KMT2D AC133550.3 WDR31 GAPDH ENSG00000186448 ABCA3 CHIC2
IFNGR2 ZSCAN26 TNS4 TNFSF13 AC024267.3 ANG MAGEH1 ORC2 PRSS30P EIF1 ZNF160 BTBD19 LOC105375878 PAOX SH3BP5L TP53TG5 SMIM10L1 ENSG00000269859 NUDT8 CDK6 EPC1 RGS1 ENSG00000261485 TBKBP1 TDP1
SWAP70 MDN1 AC008572.1 IST1 PER1 RAPGEF6 GPALPP1 ZNF710 AC007384.1 ENSG00000272869 ENSG00000253720 SZRD1 ENSG00000259867 TCF7 ENSG00000215785 ENSG00000233396 PRR14L CRK AGK-DT P2RX6 TRBV27 COA6-AS1 ENSG00000283189 C5orf34 C5orf63
ZNF610 ENSG00000219163 CCT3 FO704657.1 AC005606.2 ZBTB25 AP4B1 DIP2C TTC39A ENSG00000198948 CD2BP2 SLC37A2 TMEM167B-DT SCARB2 PFDN4 GNA13 ENSG00000279320 CNTRL ENSG00000103472 E2F4 EFNA3 TUSC2 CDC25C C2orf42 MITD1
ADAR CEP85L AC006449.6 ENSG00000279157 ZFP36 DDA1 RAB4B SMG8 RABL6 VPS72 JMJD1C ANKRD12 ZDHHC6 RNF13 NMB AIMP1 UNC50 AP005329.3 PDE4D ERMARD STIM2 LETMD1 TMEM238 ZZZ3 AP005273.1
SNHG10 HCG9 IKBKG ENSG00000229017 HCG20 ENSG00000259347 TRAJ28 TRMT11 AC010333.3 MAIP1 RBL1 TRIM31 PLPP3 FRG1 FOXJ3 ENSG00000277511 SNORD48 LGALS1 AC034238.2 NR6A1 LMNTD2 VPS37C AP002856.3 HSPA4 MIR5087
BBS4 ACTB VPS37A RIC1 USE1 MAPK8IP3 ENSG00000220908 TMEM165 ESRRA NABP1 ALG1L10P LINC01547 ARL14EPL MTMR14 TRAF3IP2-AS1 SNHG19 AL449423.1 DDX3X CSTF1 LCK RPL39L SOCS4 EXOC3 KANSL1-AS1 ENSG00000257336
MIR548C ZNF24 TMEM101 DNAJC18 TUBGCP2 LINC00921 GOLGA7B FAM111A-DT MYL6B VDAC1 MTCH2 TBC1D1 TSPAN32 MINDY3 DDX24 SEMA4C ENSG00000253603 THADA ENSG00000261416 SALL2 ACOT7 CD93 LRRC4B RNASEH1-DT AL138762.1
ALDH1A2 SSB ENSG00000260338 MIR6509 HSPA1A PDXK SGPP2 C18orf32 MANSC1 GNG2 B3GALT6 ADGRG7 DTWD1 SEC24D STIM1 CRNKL1 CCZ1B INO80 ARHGDIB ENSG00000232065 AKAP2 TTC13 SIAH1 P4HB TMEM18-DT
SPAG1 EBI3 LINC01806 ENSG00000255663 ENSG00000251301 RPPH1 MIR6790 MYL12B RAB11A MROCKI RRAGC-DT DNAJC24 PSMD14-DT RAD1 TM9SF2 AC079305.1 ARHGEF2-AS2 C1RL-AS1 KRI1 ZC3HC1 ENSG00000259632 TNRC6C-AS1 LINC01671 LTA ENSG00000249741
RN7SL145P MGC16275 AL592295.4 SCAND1 ACOX1 PRKAB1 ZNF200 SPN EIF2A TNFRSF11A COPE PPAN EIF1AD MIPEP PIGBOS1 CASP8 SPCS3-AS1 NCSTN AC073389.1 AC091271.1 AL109914.1 ITPA GET1P1 SNX29 HMGN1
MEI1 RFX5 AHCYL2 ENSG00000278773 ALG9 ENSG00000236107 OBI1 PFKM RBBP5 ATXN7L1 SOBP SNRNP200 AL133520.1 APOL3 ENSG00000258982 TDRD7 KCTD10 LILRB4 SETD1B KLRG1 ARSL TOMM40 ENSG00000177738 LOC101929566 PMS2P4
TNC FDXR TSC22D4 KIF9 AC092944.1 MT-TW ENSG00000271418 SENCR LOC105371279 U2SURP CDK11B UBXN10-AS1 TRAJ10 GBA2 HYPK PDSS1 LOC100421468 ENSG00000242770 CDKAL1 LAMTOR2 EIF4A2 AL451137.2 IFNAR1 G6PC3 ARF4
CD72 NOL4L CUEDC1 USP36 TPM4 GOLGA3 NCBP1 ENSG00000230530 RSF1 LINC-PINT ZNF251 FGD2 SLC25A19 ENSG00000140650 SORL1 ENSG00000259863 CTR9 GIMAP1-GIMAP5 ACP2 ENSG00000256128 GINS1 ENSG00000268186 STK35 ZNF484 KLK1
AC114956.3 SDCCAG8 RPA3 TMBIM6 AC005614.1 GRK3 FAM47E MED23 ROMO1 PCNP ATXN1 ZKSCAN7 AL031665.2 TRAJ12 PROSER1 BCRP8 PLEKHG2 TPTE2-AS1 SLC22A5 NSUN6 ZNF76 ANXA4 MYO3B-AS1 RPS16P6 STAU1
ARPC3 BOD1L1 ZC3H18 TAPBP KBTBD4 LAIR1 LRRCC1 ZSCAN16-AS1 DYNLT2 UTP18 NINJ1 CREM MIR6781 ZNF593 PDLIM4 TLR6 ELL3 EEF1A1 SDHA FAM78A HSPA4L RPL37 ENSG00000279040 KLHL28 AC243585.2
HEATR5A ENSG00000234036 RUBCNL LDAH STK4 GP6 ATL1 OGFRL1 ARPC4-TTLL3 UBE2N LDB1 AP1S2 PDCD6 AC017100.1 RPL13 CARNMT1 SRRD SLC25A40 SPAG7 LINC01679 CTRB1 LOC124904917 AQR SLC7A7 MED20
STX1A ENSG00000274322 COX6B1 PCDH1 NAA16 FAM167A TRAK1 ZC3HAV1 ENSG00000272967 YWHAZ RPL26 LOC101929268 ASH2L RPSA ADAM15 RNU6-992P PCDH8 TAF1B POLI DNAJC4 NELFA COG8 TMEM167B ZNF385A PDCD2
ZC4H2 CALCOCO1 ANKS1A PABPC1 ZNRF2 KMT5A COMMD9 ZBTB34 PCYT1A PDE11A ENSG00000255508 MT-TV TAOK1 AP004609.3 CYRIB ZAR1L NAA20 DCAF17 ENTPD1-AS1 MYH10 LOC124902062 DST STAMBPL1 DPY19L4 ARHGEF37
NOP10 OGT RSL24D1 THEM4 ENSG00000277465 ARNT ILF2 PLCG1 OAS3 ATAD1 PLEKHG1 GCNT1 AC090844.2 ZBTB17 MTIF3 BICRA VIRMA-DT CIRBP RAB5A BCL6B AL645608.1 KCNJ15 APOLD1 ENSG00000270673 DSCR9
HIVEP1 ABHD18 GDAP2 MYL12-AS1 MYL12A ENSG00000145391 FHL1P1 IFIT5 SETDB1 MLLT1 AC021678.2 ABCF1 RAD17 ENSG00000248693 DUSP10 TRIB1 TBC1D14 ECE2 CEP83 EFCAB14 SNX11 LOC122526780 PYCR3 SCARNA16 IRF2-DT
IL6ST-DT RNF4 PNKP COA6 HYCC2 ENSG00000280367 FUNDC2 GSTP1 TNKS SRBD1 AOAH PIP4P2 ENSG00000271918 ENDOV DEF6 WEE2-AS1 STARD10 REL AC099524.1 GLDC RYR1 UBE2M JADE1 SDF2 BTN2A2
ENAM GTSE1-DT CXXC4 SUPT5H MAPK1 TMIGD3 KMT2C ENSG00000270718 AL121829.2 RNU5D-1 RNF126 LTN1 DDAH2 CAB39L ZKSCAN3 AP001046.1 SAMSN1 PIK3AP1 SLC38A1 RAMAC MRPS25 SPOPL GFI1 CLUHP3 STK16
ENSG00000232298 TARS2 APELA SRGAP2C ZNF181 ZSCAN31 CTBP1 RAB11FIP1 AC012213.4 TOPORS APOBEC3C ZFP69 ENSG00000280194 CTSC RTN4 MT-CO2 PTEN IGLV4-69 ENSG00000276530 AL137141.1

Factor: ETV6 (ETS variant transcription factor 6)
